# D-glucose binding

Organism: Sus scrofa
Source: Gene Ontology annotations
Aspect: molecular function
Evidence codes: IEA electronic annotation; ISS sequence or structural similarity

Binding to D-enantiomers of glucose.

Genes annotated directly (1):
- SLC2A3 (solute carrier family 2 member 3): enables, IEA; ISS

Genes annotated directly: enables, IEA (6):
HKDC1, HK1, HK2, HK3, PYGL, SLC2A8

Identifier: GO:0005536
Parent terms: is a monosaccharide binding
